Phenotype: increased activated T cell number
Species: Mus musculus
Database: Mouse Genome Informatics, Mammalian Phenotype annotations of single-gene genotypes
Description: greater than normal numbers of effector T cells
Identifier: MP:0001829
Synonyms: increased activated T-cell number
Parent terms: is a increased T cell number

Genes whose perturbation gives this phenotype (29):
- Aglna: Aglna/?
- Ccr6 (C-C motif chemokine receptor 6): Ccr6<tm1Lira>/Ccr6<tm1Lira> PMID:10843382
- Cd274 (CD274 antigen): Cd274<tm1Lpc>/Cd274<tm1Lpc> PMID:15030776
- Cimap2 (ciliary microtubule associated protein 2): Cimap2<Retro>/Cimap2<Retro> PMID:25883318
- Clec4g (C-type lectin domain family 4, member g): Clec4g<tm1.1Fhe>/Clec4g<tm1.1Fhe> PMID:19632227
- Dusp10 (dual specificity phosphatase 10): Dusp10<tm1Flv>/Dusp10<tm1Flv> PMID:15306813
- Fbxo7 (F-box protein 7): Fbxo7<tm1a(EUCOMM)Wtsi>/Fbxo7<tm1a(EUCOMM)Wtsi> PMID:30840666
- Foxp3 (forkhead box P3): Foxp3<tm1Tch>/Y PMID:16275384
- Grap2 (GRB2-related adaptor protein 2): Grap2<tm1Eac>/Grap2<tm1Eac> PMID:15265900
- Havcr1 (hepatitis A virus cellular receptor 1): Havcr1<tm1Kuch>/Havcr1<tm1Kuch> PMID:22773818
- Il2 (interleukin 2): Il2<tm1Hor>/Il2<tm1Hor> PMID:7589128
- Il2rb (interleukin 2 receptor, beta chain): Il2rb<tm1Mak>/Il2rb<tm1Mak> PMID:7770771
- Il6st (interleukin 6 signal transducer): Il6st<tm1Thir>/Il6st<tm1Thir> PMID:12370259
- Lair1 (leukocyte-associated Ig-like receptor 1): Lair1<tm1.1Jco>/Lair1<tm1.1Jco> PMID:22156345
- Lat (linker for activation of T cells): Lat<tm1.1Lov>/Lat<tm1.1Lov> PMID:12065840
- Lck (lck proto-oncogene, Src family tyrosine kinase): Lck<m3Btlr>/Lck<m3Btlr>
- N4bp1 (NEDD4 binding protein 1): N4bp1<tm1.2Vmd>/N4bp1<tm1.2Vmd> PMID:32971525
- Ncf2 (neutrophil cytosolic factor 2): Ncf2<tm1b(EUCOMM)Wtsi>/Ncf2<tm1b(EUCOMM)Wtsi> PMID:28471497; Ncf2<tm1b(EUCOMM)Wtsi>/Ncf2<+> PMID:28471497
- Ndfip1 (Nedd4 family interacting protein 1): Ndfip1<Gt(RRD002)Byg>/Ndfip1<Gt(RRD002)Byg> PMID:17137798; Ndfip1<Gt(RRD002)Byg>/Ndfip1<Gt(RRD002)Byg> PMID:23851689
- Nfatc2 (nuclear factor of activated T cells, cytoplasmic, calcineurin dependent 2): Nfatc2<tm1Srf>/Nfatc2<tm1Srf> PMID:9710223
- Nfkbia (nuclear factor of kappa light polypeptide gene enhancer in B cells inhibitor, alpha): Nfkbia<tm1.1Pjc>/Nfkbia<tm1.1Pjc> PMID:20696914
- Nlrp3 (NLR family, pyrin domain containing 3): Nlrp3<tm1Wstr>/Nlrp3<+> PMID:19501001
- Prf1 (perforin 1 (pore forming protein)): Prf1<tm1Clrk>/Prf1<tm1Clrk> PMID:11559824
- Rc3h1 (RING CCCH (C3H) domains 1): Rc3h1<san>/Rc3h1<san> PMID:23451046
- Rigi (RNA sensor RIG-I): Rigi<tm1Zgwg>/Rigi<tm1Zgwg> PMID:17893708
- Socs1 (suppressor of cytokine signaling 1): Socs1<tm1Kish>/Socs1<tm1Kish> PMID:11371356
- Tcra (T cell receptor alpha chain): Tcra<tm1Mjo>/Tcra<tm1Mjo> PMID:8208291; Tcra<tm1Mjo>/Tcra<tm1Mjo> PMID:9892615; Tcra<tm1Mjo>/Tcra<tm1Mjo> PMID:7991563
- Tnk2 (tyrosine kinase, non-receptor, 2): Tnk2<tm1.2Npma>/Tnk2<tm1.2Npma> PMID:36376335
- Zap70 (zeta-chain (TCR) associated protein kinase): Zap70<m1Saka>/Zap70<m1Saka> PMID:19841086; Zap70<tm2.1Weis>/Zap70<tm2.1Weis> PMID:19841086
